# positive regulation of respiratory burst

Organism: Mus musculus
Source: Gene Ontology annotations
Aspect: biological process
Evidence codes: IEA electronic annotation; ISO sequence orthology; ISS sequence or structural similarity

Any process that increases the rate frequency or extent of a phase of elevated metabolic activity, during which oxygen consumption increases; this leads to the production, by an NADH dependent system, of hydrogen peroxide (H2O2), superoxide anions and hydroxyl radicals.

Genes annotated directly (6):
- Camk1d (calcium/calmodulin-dependent protein kinase ID): involved in, ISS; IEA; ISO
- Clec7a (C-type lectin domain family 7, member a): involved in, ISO
- Ins2 (insulin II): involved in, ISO
- Jchain (immunoglobulin joining chain): involved in, IEA; ISO
- Ins1 (insulin I): involved in, ISO
- Insr (insulin receptor): involved in, IEA; ISO

Further genes annotated to more specific terms (2):
- Lbp (lipopolysaccharide binding protein)
- Rps19 (ribosomal protein S19)

Identifier: GO:0060267
Parent terms: is a positive regulation of metabolic process; is a regulation of respiratory burst
Regulates: positively regulates respiratory burst
Child terms with annotated genes: positive regulation of respiratory burst involved in inflammatory response (2)
